microRNA set: AGGGUAG
Species: Gallus gallus
Database: miEAA, miRBase Seed family mature

microRNAs (1):
gga-miR-1759-5p
